# prostate gland epithelial hyperplasia

Organism: Mus musculus
Source: Mouse Genome Informatics, Mammalian Phenotype annotations of single-gene genotypes

epithelium is multi-layered instead of columnar and has increased cell number

Genes whose perturbation gives this phenotype (7):
- Wdr77 (WD repeat domain 77): Wdr77<tm1Zwan>/Wdr77<+> PMID:17032745
- Pten (phosphatase and tensin homolog): Pten<tm1Ppp>/Pten<tm2Ppp> PMID:14691534
- Usp11 (ubiquitin specific peptidase 11): Usp11<tm1Tac>/Y PMID:30733438
- Mxi1 (MAX interactor 1, dimerization protein): Mxi1<tm1Rdp>/Mxi1<tm1Rdp> PMID:9624006
- Nkx3-1 (NK3 homeobox 1): Nkx3-1<tm1Mms>/Nkx3-1<tm1Mms> PMID:10215624; Nkx3-1<tm1Mms>/Nkx3-1<+> PMID:10215624; Nkx3-1<tm1Siz>/Nkx3-1<tm1Siz> PMID:11002344
- Esr2 (estrogen receptor 2 (beta)): Esr2<tm1Unc>/Esr2<tm1Unc> PMID:9861029
- Serpinf1 (serine (or cysteine) peptidase inhibitor, clade F, member 1): Serpinf1<tm1Craw>/Serpinf1<tm1Craw> PMID:12740569; Serpinf1<tm1Craw>/Serpinf1<+> PMID:12740569

Identifier: MP:0001167
Synonyms: hyperplastic prostate gland epithelium; prostate epithelial hyperplasia
Parent terms: is a abnormal prostate gland epithelium morphology
